meiotic nuclear division (GO:0140013)
Mus musculus, miEAA, GO Annotations indirect mature

microRNAs (16):
mmu-miR-1192, mmu-miR-1195, mmu-miR-146a-5p, mmu-miR-1946a, mmu-miR-223-3p, mmu-miR-26a-5p, mmu-miR-298-5p, mmu-miR-3089-5p, mmu-miR-495-3p, mmu-miR-5135, mmu-miR-546, mmu-miR-665-3p, mmu-miR-706, mmu-miR-709, mmu-miR-804, mmu-miR-876-5p
